chronic polyneuropathy
Homo sapiens, Harmonizome dataset DISEASES Text-mining Gene-Disease Association Evidence Scores

Set type: disease
Association: gene-disease associations from automated text-mining of biomedical literature
Measurement: association by text-mining

Genes (9):
MAG, FCGR2B, PHGDH, PMP22, PHYH, B3GAT1, COL6A1, CD79A, NF1
